InterPro Predicted Protein Domain Annotations
Organism: Homo sapiens
Source: Harmonizome
Protein domains predicted for gene products based on sequence similarity to known domain signatures

Histone-lysine N-methyltransferase DOT1 domain: DOT1L
Stimulated by retinoic acid gene 6 protein: STRA6
Histone methylation DOT1: DOT1L
TP53-target gene 5 protein: TP53TG5
Intercellular adhesion molecule: ICAM1, ICAM2, ICAM3, ICAM5
Histone deacetylase: HDAC1, HDAC2, HDAC3, HDAC8
Histone H4-K20 methyltransferase: KMT5A
Histone acetylase PCAF: KAT2A, KAT2B
Translation initiation factor SUI1: DENR, EIF1, EIF1B, EIF2D
Specifically androgen-regulated gene protein: C1orf116
Izumo sperm-egg fusion protein: IZUMO1, IZUMO2, IZUMO3, IZUMO4
Histone-lysine N-methyltransferase, SET: SETD7
Histone H3-K79 methyltransferase, metazoa: DOT1L
Glucose/Sorbosone dehydrogenase: HHIP, HHIPL1, HHIPL2
Cat eye syndrome critical region protein 6: TMEM121B
Dopamine D2 receptor: DRD2
Cholesteryl ester transfer: CETP
Nucleolar complex-associated protein 3: NOC3L
YgfZ/GcvT conserved site: IBA57
FeS cluster insertion, C-terminal, conserved site: ISCA1, ISCA2
Histone-lysine N-methyltransferase, SETD3: SETD3
Hepatitis B X-interacting protein: LAMTOR5
Pyridoxamine 5'-phosphate oxidase: PNPO
Microtubule-associated protein 9: MAP9
Phosphatidate phosphatase LPIN1: LPIN1
Translocon-associated protein (TRAP), alpha subunit: SSR1
Structure-specific endonuclease subunit Slx4: SLX4
Amyloidogenic glycoprotein, copper-binding: APLP1, APLP2, APP
Fibroblast growth factor 16: FGF16
Tubulin polyglutamylase TTLL6: TTLL6
